Organism: Rattus norvegicus
Source: Rat Genome Database disease ontology annotations
Further genes annotated only to more specific terms: 535
Evidence codes: IDA direct assay; IEP expression pattern; ISO sequence orthology

Genes annotated directly (103):
- Abca1 (ATP binding cassette subfamily A member 1): ISO from ClinVar
- Abcg5 (ATP binding cassette subfamily G member 5): ISO from CTD PMID:19060911; ISO from ClinVar PMID:34969652
- Abcg8 (ATP binding cassette subfamily G member 8): ISO from ClinVar PMID:11099417
- Abo (ABO, alpha 1-3-N-acetylgalactosaminyltransferase and alpha 1-3-galactosyltransferase): ISO from ClinVar PMID:25741868
- Ace (angiotensin I converting enzyme): ISO from CTD PMID:8170965 | susceptibility, ISO PMID:9488209
- Ace2 (angiotensin converting enzyme 2): susceptibility, ISO PMID:18753062
- Ada (adenosine deaminase): ISO PMID:17259686
- Adamts13 (ADAM metallopeptidase with thrombospondin type 1 motif, 13): ISO PMID:12670342; ISO from ClinVar PMID:25741868
- Adamts7 (ADAM metallopeptidase with thrombospondin type 1 motif, 7): ISO from ClinVar PMID:25741868
- Adipoq (adiponectin, C1Q and collagen domain containing): ISO PMID:22019747 | disease progression, ISO PMID:22207678
- Adrb2 (adrenoceptor beta 2): susceptibility, ISO PMID:12682000
- Adrb3 (adrenoceptor beta 3): ISO PMID:10421225; ISO from GAD PMID:15118671 | susceptibility, ISO PMID:20536507
- Ager (advanced glycosylation end product-specific receptor): ISO PMID:20685687 | susceptibility, ISO PMID:23396398
- Agtr1a (angiotensin II receptor, type 1a): susceptibility, ISO PMID:9456365
- Agxt2 (alanine-glyoxylate aminotransferase 2): ISO PMID:24834905
- Apoa4 (apolipoprotein A4): susceptibility, ISO PMID:12676816
- Apob (apolipoprotein B): ISO from ClinVar; ISO from CTD PMID:17658632
- Apoc2 (apolipoprotein C2): susceptibility, ISO PMID:7590197
- Apoc3 (apolipoprotein C3): ISO from ClinVar PMID:11060345 | susceptibility, ISO PMID:17654446
- Apoe (apolipoprotein E): ISO from CTD PMID:10736278; ISO PMID:11862316 | onset, ISO PMID:11862316
- Ccdc92 (coiled-coil domain containing 92): ISO from CTD PMID:28869590
- Ccr5 (C-C motif chemokine receptor 5): resistance, ISO PMID:16055130
- Cd14 (CD14 molecule): ISO PMID:10831941
- Cd36 (CD36 molecule): ISO from CTD; ISO from OMIM; ISO PMID:18067591; 1 more
- Cd40lg (CD40 ligand): treatment, IDA PMID:23819214
- Cx3cr1 (C-X3-C motif chemokine receptor 1): ISO from CTD; ISO from OMIM; ISO PMID:11532900; 1 more
- Cyba (cytochrome b-245 alpha chain): ISO PMID:10488959
- Cyp2j4 (cytochrome P450, family 2, subfamily j, polypeptide 4): resistance, ISO PMID:17429317
- Dab2ip (DAB2 interacting protein): ISO PMID:21444365
- Dnah11 (dynein, axonemal, heavy chain 11): ISO from CTD PMID:19060911
- Ephx2 (epoxide hydrolase 2): ISO PMID:16595607
- Esr2 (estrogen receptor 2): ISO from CTD PMID:17367797
- F12 (coagulation factor XII): ISO PMID:18021303
- F13a1 (coagulation factor XIII A1 chain): ISO PMID:11391716
- Fgf2 (fibroblast growth factor 2): ISO PMID:15451784
- Flt1 (Fms related receptor tyrosine kinase 1): ISO PMID:16139132
- Fto (FTO, alpha-ketoglutarate dependent dioxygenase): ISO PMID:26555680
- Ggt1 (gamma-glutamyltransferase 1): ISO PMID:16772340
- Glul (glutamate-ammonia ligase): ISO PMID:23982368
- Gp1ba (glycoprotein Ib platelet subunit alpha): ISO PMID:14592833
- Gp6 (glycoprotein 6): ISO PMID:31783053 | exacerbates, ISO PMID:20049463 | treatment, ISO PMID:17105818
- Hmgcr (3-hydroxy-3-methylglutaryl-CoA reductase): disease progression, ISO PMID:15809366
- Hmox1 (heme oxygenase 1): ISO PMID:15869055
- Hnf1a (HNF1 homeobox A): ISO from CTD PMID:28869590
- Hp (haptoglobin): severity, ISO PMID:16673012
- Hspa1a (heat shock protein family A (Hsp70) member 1A): ISO PMID:19333379
- Hspa1b (heat shock protein family A (Hsp70) member 1B): ISO PMID:19333379
- Hspd1 (heat shock protein family D (Hsp60) member 1): ISO PMID:12059985
- Igf1 (insulin-like growth factor 1): ISO PMID:15521962
- Igfals (insulin-like growth factor binding protein, acid labile subunit): ISO PMID:15521962
- Igfbp3 (insulin-like growth factor binding protein 3): ISO PMID:15521962
- Igfbp5 (insulin-like growth factor binding protein 5): ISO PMID:15521962
- Il18 (interleukin 18): ISO from ClinVar PMID:25741868
- Il1b (interleukin 1 beta): ISO PMID:15379752
- Irf8 (interferon regulatory factor 8): susceptibility, ISO PMID:23661672
- Irs1 (insulin receptor substrate 1): ISO from CTD PMID:28869590
- Itgam (integrin subunit alpha M): exacerbates, ISO PMID:20876457
- Itgb3 (integrin subunit beta 3): ISO PMID:10583927
- Kalrn (kalirin, RhoGEF kinase): ISO from ClinVar PMID:25741868
- Kat2b (lysine acetyltransferase 2B): severity, ISO PMID:21062767
- Kdr (kinase insert domain receptor): ISO PMID:16139132
- Ldlr (low density lipoprotein receptor): ISO from ClinVar PMID:10422804; ISO from CTD PMID:9430375
- Lepr (leptin receptor): onset, ISO PMID:29848931
- Lgals2 (galectin 2): susceptibility, ISO PMID:17040205
- Lipc (lipase C, hepatic type): susceptibility, ISO PMID:16570154
- Lpl (lipoprotein lipase): IEP PMID:27000070
- Lrp1 (LDL receptor related protein 1): susceptibility, ISO PMID:15121769
- Maco1 (macoilin 1): ISO from CTD PMID:19060911
- Mb (myoglobin): severity, ISO PMID:15976963
- Mgp (matrix Gla protein): susceptibility, ISO PMID:16973975
- Mif (macrophage migration inhibitory factor): IEP PMID:20367970
- Mlxip (MLX interacting protein): susceptibility, ISO PMID:23840567
- Mlxipl (MLX interacting protein-like): susceptibility, ISO PMID:29848931
- Mmp1 (matrix metallopeptidase 1): susceptibility, ISO PMID:14499230
- Mmp3 (matrix metallopeptidase 3): ISO from CTD; ISO from ClinVar PMID:28492532 | susceptibility, ISO from OMIM
- Mras (muscle RAS oncogene homolog): ISO from CTD PMID:28869590
- Mthfr (methylenetetrahydrofolate reductase): ISO from CTD PMID:16792904
- Mttp (microsomal triglyceride transfer protein): susceptibility, ISO PMID:15136504
- Myh15 (myosin, heavy chain 15): ISO PMID:18073581
- Nos2 (nitric oxide synthase 2): ISO PMID:36937936
- Nr1h3 (nuclear receptor subfamily 1, group H, member 3): exacerbates, ISO PMID:16252156; ISO PMID:19211025
- Oaz1 (ornithine decarboxylase antizyme 1): susceptibility, ISO PMID:17761941
- Pcsk9 (proprotein convertase subtilisin/kexin type 9): susceptibility, ISO PMID:16554528
- Pecam1 (platelet and endothelial cell adhesion molecule 1): ISO from ClinVar
- Phactr1 (phosphatase and actin regulator 1): susceptibility, ISO PMID:22152955
- Pla2g7 (phospholipase A2 group VII): ISO PMID:15699277; ISO from CTD PMID:21356620
- Plau (plasminogen activator, urokinase): ISO from CTD PMID:1730212
- Pltp (phospholipid transfer protein): susceptibility, ISO PMID:14695459
- Pon1 (paraoxonase 1): ISO from CTD PMID:16353344; ISO PMID:9215303 | severity, ISO PMID:19005291
- Pon2 (paraoxonase 2): susceptibility, ISO PMID:9443862
- Ppbp (pro-platelet basic protein): ISO PMID:35734636
- Rbp4 (retinol binding protein 4): ISO PMID:23584360
- Retn (resistin): ISO PMID:17175295
- Rtel1 (regulator of telomere elongation helicase 1): ameliorates, ISO PMID:30623606
- Scarb1 (scavenger receptor class B, member 1): ISO PMID:15967843
- Selp (selectin P): ISO PMID:11597943
- Serpinf2 (serpin family F member 2): ISO PMID:15771120
- Tcf7l2 (transcription factor 7 like 2): ISO from CTD PMID:28869590
- Thbd (thrombomodulin): ISO PMID:17200788
- Vegfa (vascular endothelial growth factor A): ISO PMID:16139132
- Vkorc1 (vitamin K epoxide reductase complex, subunit 1): ISO from CTD PMID:16549638
- Vwf (von Willebrand factor): ISO PMID:11864703
- Zc3hc1 (zinc finger, C3HC-type containing 1): ISO from CTD PMID:28869590

Shown not to apply (7):
- Apoc3 : no association, ISO PMID:16321685
- Pon1 : no association, ISO PMID:15214960
- Agtr1a : no association, ISO PMID:9857918
- Phactr1 : no association, ISO PMID:28287809
- Itga2 (integrin subunit alpha 2)
- Apoa4 : no association, ISO PMID:9013087
- Kcnj8 (potassium inwardly-rectifying channel, subfamily J, member 8)

Disease: Coronary Disease
An imbalance between myocardial functional requirements and the capacity of the CORONARY VESSELS to supply sufficient blood flow. It is a form of MYOCARDIAL ISCHEMIA (insufficient blood supply to the heart muscle) caused by a decreased capacity of the coronary vessels.
Identifier: DOID:9000528
Synonyms: CHD; Coronary Diseases; coronary heart disease; coronary heart diseases; MMP3-RELATED CONDITION
Parent terms: is a Myocardial Ischemia
Child terms with annotated genes: coronary aneurysm (7); coronary artery disease (609); coronary stenosis (39); Coronary Occlusion (3)
